GO term: RNA polymerase I general transcription initiation factor activity
Species: Sus scrofa
Database: Gene Ontology annotations
Description: A general transcription initiation factor activity that contributes to transcription start site selection and transcription initiation of genes transcribed by RNA polymerase I. Factors required for RNA polymerase I transcription initiation include upstream activation factor (UAF), core factor (CF), TATA binding protein (TBP) and RRN3. In all species characterized, RNA polymerase I transcribes a large polycistronic transcript that is processed into several mature rRNAs (3 or 4 depending on the species), including the large subunit rRNA (28S in humans), the small subunit rRNA (18S in humans), as well as one or two additional smaller rRNAs (the 5.8S rRNA in humans). In most species, this large rRNA transcript is the sole product of RNA polymerase I. However there are rare exceptions, such as Trypanosoma brucei, where RNA polymerase I also transcribes certain mRNAs.
Identifier: GO:0001181
Synonyms: general RNA polymerase I transcription factor activity; RNA polymerase I transcription general initiation factor activity
Parent terms: is a general transcription initiation factor activity
Aspect: molecular function
Evidence codes: IBA biological aspect of ancestor; IEA electronic annotation

Genes annotated directly (4):
- A0A286ZYL9: enables, IBA
- F1STP6: enables, IBA
- RRN3 (RRN3 homolog, RNA polymerase I transcription factor): contributes to, IBA | enables, IEA
- TAF1C (TATA-box binding protein associated factor, RNA polymerase I subunit C): enables, IEA
